Organism: Gallus gallus
Source: Gene Ontology annotations
Aspect: biological process
Evidence codes: IBA biological aspect of ancestor; IEA electronic annotation; ISS sequence or structural similarity

Genes annotated directly (5):
- DKC1 (dyskerin pseudouridine synthase 1): involved in, IEA; ISS
- RPUSD1 (RNA pseudouridylate synthase domain containing 1): involved in, IBA
- RPUSD2 (RNA pseudouridylate synthase domain containing 2): involved in, IBA
- RPUSD4 (RNA pseudouridylate synthase domain containing 4): involved in, IBA
- TSR3 (TSR3 ribosome maturation factor): involved in, IBA; IEA

GO term: enzyme-directed rRNA pseudouridine synthesis
The intramolecular conversion of uridine to pseudouridine during ribosome biogenesis where the enzyme specifies the site that becomes pseudouridylated without using a guide RNA.
Identifier: GO:0000455
Parent terms: is a rRNA pseudouridine synthesis
